PIP(20:3(8Z,11Z,14Z)/18:2(9Z,12Z))
Homo sapiens, Harmonizome dataset HMDB Metabolites of Enzymes

Link: http://www.hmdb.ca/metabolites/HMDB10014
Set type: metabolite
Association: protein-metabolite associations by manual literature curation
Measurement: association by literature curation

Genes (80):
ACAP1, ASAP1, ATP10A, ATP10B, ATP10D, ATP11A, ATP11B, ATP11C, ATP8A1, ATP8A2, ATP8B1, ATP8B2, ATP8B3, ATP8B4, ATP9A, CAVIN2, INPP5D, INPPL1, PIGA, PIGB, PIGC, PIGF, PIGG, PIGH, PIGL,
PIGM, PIGN, PIGO, PIGQ, PIGS, PIGT, PIGU, PIGV, PIGW, PIGX, PIGY, PIGZ, PIK3C3, PIK3CA, PIK3CB, PIK3CD, PIK3CG, PIP4P1, PIP4P2, PISD, PITPNA, PITPNB, PITPNC1, PITPNM1, PITPNM2,
PITPNM3, PLA1A, PLCB1, PLCB2, PLCB3, PLCB4, PLCD1, PLCD3, PLCD4, PLCE1, PLCG1, PLCG2, PLCH1, PLCH2, PLCXD1, PLCXD2, PLCXD3, PLCZ1, PLEKHA8, PLSCR1, PLSCR2, PLSCR3, PLSCR4, PLSCR5, PLTP,
PREX1, PTDSS1, PTDSS2, PTEN, TPTE2
